ZBTB25 (zinc finger and BTB domain containing 25)
Homo sapiens, ChEA3 tissue library, cervix

Content: genes co-expressed with the factor in samples of this tissue

Co-expressed genes (300):
ZNF557, CEP43, TRAPPC2, RPAIN, AGO3, TVP23C, ACVR2B, HELB, SLC25A16, EXOSC6, PIAS2, SLC60A2, METTL21A, ZNF26, RP11-111M22.2, FAM227A, EYS, INTS6, SENP5, HYKK, ZNF714, RNF125, PEX26, SHISA9, PHC3,
PLCE1, PARP15, N4BP2L2, ODF2L, GDAP2, PCBD2, RPS6KA5, ZNF70, LCLAT1, ATP6V0A2, NABP1, MPV17L, ICE2, MCF2L2, KAT7, TTF2, TMEM41B, ORC6, PIK3C3, RAD52, TCEANC2, SFXN2, TMEM116, DOC2A, FANCD2,
DNASE1, MEIOC, RGPD5, ZNF419, ZNF791, HLCS, INPP5B, GK5, RUFY2, SHPRH, HPS4, CYP3A5, RSRP1, ZYG11A, PCDHA4, ZNF8, MYLK3, ZNF37BP, TMEM67, RBSN, ZNG1A, MAPKAPK5, DENND4A, NHLRC2, ZNF891,
SCLY, SLC16A4, ASB3, ANKRD36B, METTL8, CCNL1, BBIP1, HNRNPA1P54, PDK1, TYW5, CEP95, ASTN2, SCAI, YIPF4, SUZ12P1, ZNF506, CYSLTR1, S100PBP, ZNF397, GATAD1, ARL17B, KLRD1, DUSP28, ZNF674, ZNF519,
SLC35E3, RC3H1, MDM4, RAD51D, ZBTB8A, TIAL1, ZNF493, KPNA5, MMS22L, SANBR, WDPCP, GFOD2, CEP152, NOPCHAP1, SLC30A7, CCDC144BP, FTO, GPALPP1, POTEI, ZNG1C, ZNF546, ZNF431, HINFP, ZNF320, ATM,
STARD9, GON4L, PGM5P2, ATXN3, NOM1, FRK, CNKSR3, FSD2, ZRANB3, RPAP2, PIGL, DRC8, PGBD4, ARIH1, RAD51C, AKAP5, PPP1R9A, DGKE, TRMT9B, CCDC150, LINC02210, GPATCH2, SEC14L6, ZNF562, ZBTB8B,
CASP8, QTRT2, CCDC66, PCSK7, C2orf68, ZNF587, FBXL20, TOGARAM2, ATP9B, SULT1B1, DCAF16, RPS12P10, CFLAR, GGNBP2, ANGEL2, MIPOL1, ZBTB37, MPHOSPH9, TMEM182, ZNF652, EXPH5, NEDD4, CFAP54, NT5DC3, DDX52,
ORC4, CLIP1, TMEM68, DRAXIN, SLC35A3, ABCD4, ALG11, TCTN1, THAP6, HLA-DQA1, KIR3DX1, ADAMTSL3, BDP1, KIAA1328, SFI1, MTBP, CHD1, IRGQ, GTF2H2, ACADSB, SMYD4, RSKR, SFT2D2, ANKRD36BP2, LIN28A,
CLK4, C15orf40, ZNF621, PLEKHA1, PATJ, CERS5, CHD7, TAF1D, FAM241A, PLXDC1, TSLIG3C, ZNF101, CHRNA7, FAM161A, RP11-93H12.3, ABCA5, HTN1, ZNF558, AACS, FAR2P1, NOL9, ATAD5, CCDC125, SULT1A1, THADA,
SSTR2, VPS13C, EMC3-AS1, SYT17, SYT15, YAF2, KLHL33, PARD6B, MCM8, LRCH3, ATCAY, L3MBTL1, MITD1, TMEM45A, ZNF623, TNRC6B, MBD5, ETNK1, CAPN7, ARID2, DPY19L1P1, SLITRK5, MCOLN3, ZNF382, PPIP5K2,
MIA2, FAM228B, SMAD2, ZNF780A, HERC2P9, RBMX, RP11-619A10.1, RP11-1070B7.3, KNTC1, POMT2, IBA57, SRSF6, CEP295, IFT20, MMACHC, RP11-758M4.3, UBAP1L, NEK5, REXO1L1P, ZNF234, ASPA, NPHP3, RNF115, PRR14L, FLVCR1,
NAA25, INTU, ZMYM6, BRWD1, PTGR2, HERC4, PCNX1, SCO1, FOXL2NB, XPNPEP3, C17orf75, RP11-307A17.2, REV3L, OPHN1, TTC39C, NIBAN3, ABI2, RDH16, RP11-99E15.3, CCDC30, PNPLA3, L2HGDH, BLOC1S6, PSMG4, ECHDC2
